Organism: Homo sapiens
Source: Harmonizome dataset HMDB Metabolites of Enzymes
Set type: metabolite
Association: protein-metabolite associations by manual literature curation
Measurement: association by literature curation

Genes (34):
APOA1, APOA4, APOA5, APOB, APOC3, APOE, CD36, CEL, CES1, CETP, CPT1A, CPT1B, CPT2, DGAT1, DGAT2, LIPA, LIPC, LIPE, LIPF, LIPG, LPL, MGLL, MOGAT1, MOGAT2, MOGAT3,
MTTP, P4HB, PLB1, PNLIP, PNLIPRP1, PNLIPRP2, PNPLA3, PNPLA4, SLC27A1

Gene set: TG(20:2n6/22:2(13Z,16Z)/20:5(5Z,8Z,11Z,14Z,17Z))
Link: http://www.hmdb.ca/metabolites/HMDB53533
